Organism: Homo sapiens
Source: Enrichr library COVID-19 Related Gene Sets 2021
Set type: gene sets from coronavirus studies: infection signatures, host interactors and screen hits
Resource: https://maayanlab.cloud/covid19/

Down-regulated or lower (79):
- AGPAT3 (1-acylglycerol-3-phosphate O-acyltransferase 3)
- AHCTF1 (AT-hook containing transcription factor 1)
- AKR1C3 (aldo-keto reductase family 1 member C3)
- ANKZF1 (ankyrin repeat and zinc finger peptidyl tRNA hydrolase 1)
- ARHGAP10 (Rho GTPase activating protein 10)
- ARRB2 (arrestin beta 2)
- ASPHD1 (aspartate beta-hydroxylase domain containing 1)
- B4GALNT1 (beta-1,4-N-acetyl-galactosaminyltransferase 1)
- BMP4 (bone morphogenetic protein 4)
- CAPG (capping actin protein, gelsolin like)
- CCNT1 (cyclin T1)
- CISH (cytokine inducible SH2 containing protein)
- CRISPLD2 (cysteine rich secretory protein LCCL domain containing 2)
- DDIT3 (DNA damage inducible transcript 3)
- DHDDS (dehydrodolichyl diphosphate synthase subunit)
- DHX35 (DEAH-box helicase 35)
- DIP2A (DIP2 acetate--CoA ligase A)
- DSCAM (DS cell adhesion molecule)
- DYNC2H1 (dynein cytoplasmic 2 heavy chain 1)
- ECHDC2 (enoyl-CoA hydratase domain containing 2)
- EFNA3 (ephrin A3)
- ELOVL4 (ELOVL fatty acid elongase 4)
- EML4 (EMAP like 4)
- EPHA2 (EPH receptor A2)
- ERMAP (erythroblast membrane associated protein (Scianna blood group))
- ETAA1 (ETAA1 activator of ATR kinase)
- FCHO1 (FCH and mu domain containing endocytic adaptor 1)
- FSD1 (fibronectin type III and SPRY domain containing 1)
- GJA1 (gap junction protein alpha 1)
- HELZ (helicase with zinc finger)
- HIRA (histone cell cycle regulator)
- HOXC11 (homeobox C11)
- HSD17B1 (hydroxysteroid 17-beta dehydrogenase 1)
- IFITM1 (interferon induced transmembrane protein 1)
- INPP5E (inositol polyphosphate-5-phosphatase E)
- IRF7 (interferon regulatory factor 7)
- KCNS3 (potassium voltage-gated channel modifier subfamily S member 3)
- KLF3 (KLF transcription factor 3)
- LIN37 (lin-37 DREAM MuvB core complex component)
- LRRC20 (leucine rich repeat containing 20)
- MAP3K14 (mitogen-activated protein kinase kinase kinase 14)
- MED24 (mediator complex subunit 24)
- METTL2B (methyltransferase 2B, tRNA N3-cytidine)
- MITF (melanocyte inducing transcription factor)
- MTA2 (metastasis associated 1 family member 2)
- MTHFSD (methenyltetrahydrofolate synthetase domain containing)
- OPA3 (outer mitochondrial membrane lipid metabolism regulator OPA3)
- PCDHA6 (protocadherin alpha 6)
- PCSK7 (proprotein convertase subtilisin/kexin type 7)
- PIP5K1C (phosphatidylinositol-4-phosphate 5-kinase type 1 gamma)
- PLEK2 (pleckstrin 2)
- PTCD2 (pentatricopeptide repeat domain 2)
- RAC3 (Rac family small GTPase 3)
- RASSF1 (Ras association domain family member 1)
- RFTN1 (raftlin, lipid raft linker 1)
- RNF31 (ring finger protein 31)
- SIRAL2 (SIR2 antiphage like 2)
- SLC25A23 (solute carrier family 25 member 23)
- SLC35C1 (solute carrier family 35 member C1)
- SNAPC2 (small nuclear RNA activating complex polypeptide 2)
- SPINK4 (serine peptidase inhibitor Kazal type 4)
- SYBU (syntabulin)
- TDRD1 (tudor domain containing 1)
- TGFB3 (transforming growth factor beta 3)
- THBS3 (thrombospondin 3)
- TMEM184B (transmembrane protein 184B)
- TMEM185B (transmembrane protein 185B)
- TRMU (tRNA mitochondrial 2-thiouridylase)
- TSPAN1 (tetraspanin 1)
- TWF2 (twinfilin actin binding protein 2)
- VAV1 (vav guanine nucleotide exchange factor 1)
- VEGFC (vascular endothelial growth factor C)
- WDR44 (WD repeat domain 44)
- WFS1 (wolframin ER transmembrane glycoprotein)
- ZBTB10 (zinc finger and BTB domain containing 10)
- ZNF14 (zinc finger protein 14)
- ZNF268 (zinc finger protein 268)
- ZNF668 (zinc finger protein 668)
- ZNF8 (zinc finger protein 8)

Gene list: chloroquine-7012 from Old CMAP
